# mammary gland branching involved in thelarche

Organism: Mus musculus
Source: Gene Ontology annotations
Aspect: biological process
Evidence codes: IDA direct assay; IMP mutant phenotype

The process in which the branching structure of the mammary gland duct is generated and organized during the period of sexual maturity in mammals. The mammary gland is a large compound sebaceous gland that in female mammals is modified to secrete milk.

Genes annotated directly (6):
- Areg (amphiregulin): acts upstream of or within, IMP PMID:10331984; IMP PMID:17369357
- Med1 (mediator complex subunit 1): acts upstream of or within, IMP PMID:15647257
- Ncoa3 (nuclear receptor coactivator 3): acts upstream of or within, IMP PMID:11015591
- Phb2 (prohibitin 2): acts upstream of or within, IMP PMID:17065319
- Tgfb1 (transforming growth factor, beta 1): acts upstream of or within, IMP PMID:18614704
- Wnt5a (WNT family member 5A): acts upstream of or within, IDA PMID:17898001

Identifier: GO:0060744
Parent terms: is a branching involved in mammary gland duct morphogenesis; part of thelarche
